U4-u6 small nuclear ribonucleoprotein particle (U4-U6)
Drosophila melanogaster, FlyBase gene groups

Identifier: FBgg0000523
Parent terms: subgroup of Spliceosomal small nuclear ribonucleoprotein particles (SNRNP)

Members (18):
- CG17266 (uncharacterized protein)
- hoip (hoi-polloi)
- Prp3 (Precursor RNA processing 3)
- Prp31 (Pre-mRNA processing factor 31)
- SmB (Small ribonucleoprotein particle protein SmB)
- SmD1 (Small ribonucleoprotein particle protein SmD1)
- SmD2 (Small ribonucleoprotein particle protein SmD2)
- SmD3 (Small ribonucleoprotein particle protein SmD3)
- SmE (Small ribonucleoprotein particle protein SmE)
- SmF (Small ribonucleoprotein particle protein SmF)
- snRNA:U4:25F (small nuclear RNA U4 at 25F)
- snRNA:U4:38AB (small nuclear RNA U4 at 38AB)
- snRNA:U4:39B (small nuclear RNA U4 at 39B)
- snRNA:U6:96Aa (small nuclear RNA U6 at 96A a)
- snRNA:U6:96Ab (small nuclear RNA U6 at 96A b)
- snRNA:U6:96Ac (small nuclear RNA U6 at 96A c)
- SNRPG (Small nuclear ribonucleoprotein G)
- U4-U6-60K (U4-U6 small nuclear riboprotein factor 60K)
